Disease: inflammatory bowel disease 12
Species: Rattus norvegicus
Database: Alliance of Genome Resources disease annotations
Description: An inflammatory bowel disease that has material basis in variation in the chromosome region 3p21.3.
Identifier: DOID:0110887
Synonyms: IBD12
Parent terms: is a monogenic disease; is a inflammatory bowel disease
Evidence codes: IEA electronic annotation

Associated genes (1):
- Gnai2 (G protein subunit alpha i2): implicated via orthology, IEA based on Gnai2 (Mmu)
